microRNA set: UGCGGAC
Species: Homo sapiens
Database: miEAA, miRBase Seed family mature

microRNAs (1):
hsa-miR-4754
